regulation of asymmetric cell division
Caenorhabditis elegans, Gene Ontology annotations

Any process that modulates the frequency, rate or extent of asymmetric cell division.

Identifier: GO:0009786
Parent terms: is a regulation of cell division
Regulates: regulates asymmetric cell division
Aspect: biological process
Evidence codes: IBA biological aspect of ancestor; IGI genetic interaction; IMP mutant phenotype

Genes annotated directly (13):
- mom-1 (Protein-serine O-palmitoleoyltransferase porcupine): involved in, IMP PMID:9288750
- pop-1 (Protein pop-1): involved in, IGI with sys-1 PMID:15935762
- psa-3 (Transcriptional coregulator psa-3): involved in, IMP (occurs in TR; occurs in TL) PMID:16824957
- toe-2 (Target of ERK kinase mpk-1): involved in, IMP PMID:24961802
- npp-1 (Nucleoporin Nup54 alpha-helical domain-containing protein): involved in, IMP PMID:16325795
- egl-27 (Egg-laying defective protein 27;GATA-type domain-containing protein): involved in, IMP PMID:9927605
- ipla-1 (Intracellular phospholipase A1): involved in, IMP PMID:18497747
- nob-1 (Homeobox protein nob-1): involved in, IMP (occurs in TR; occurs in TL) PMID:16824957
- lin-18 (Inactive tyrosine-protein kinase RYK): involved in, IGI with lin-17 PMID:15649465; IMP PMID:15649465
- ceh-20 (Homeobox protein ceh-20): involved in, IMP (occurs in TR; occurs in TL) PMID:16824957
- insc-1 (Protein inscuteable homologue C-terminal domain-containing protein): involved in, IBA
- hlh-14 (Helix-loop-helix protein 14): involved in, IMP PMID:14627726
- sys-1 (Beta-catenin homolog sys-1): involved in, IMP PMID:15935762
